Organism: Macaca mulatta
Source: Gene Ontology annotations
Aspect: cellular component
Evidence codes: IEA electronic annotation

Genes annotated directly (3):
- POLR3B: part of, IEA
- POLR3C: part of, IEA
- POLR3H: part of, IEA

Further genes annotated to more specific terms (88):
TAF1L, CDC73, POLR1E, POLR3E, TAF8, POLRMT, MYZAP, POLR2A, TAF9B, TWNK, F7HPQ7, GTF2H5, POLR3G, GTF2H2, SKIC8, POLR1H, CDK7, POLR2F, TBP, TAF6, CRCP, SUPT3H, A0A1D5Q9P6, TAF4, POLR1F,
POLR2B, POLR2I, TAF10, CTR9, GTF2E2, POLR1A, POLR3F, ERCC3, POLR1G, POLA2, POLR3K, A0A1D5RDF2, GTF2E1, GTF2A2, TAF2, POLR2G, POLR1C, TAF13, POLA1, PAF1, TAF4B, POLR2D, TUFT1, PRIM1, TAF5L,
TAF12, POLR3A, POLR1B, TAF3, POLR2L, CCNH, TAF7L, GTF2A1, TAF1, POLR2C, TCEA1, GTF2F2, POLR2E, POLR3GL, F7HPQ9, TAF11, TAF5, RTF1, POLR2H, GTF2H3, POLR2J, AK6, TBPL1, TAF7, ERCC2,
GTF2A1L, GTF2H4, GTF2B, TAF9, KAT2A, LEO1, GTF2H1, TADA3, MNAT1, POLR3D, TAF6L, PEX2, PRIM2

GO term: DNA-directed RNA polymerase complex
A protein complex that possesses DNA-directed RNA polymerase activity.
Identifier: GO:0000428
Parent terms: is a RNA polymerase complex
Child terms with annotated genes: RNA polymerase III complex (15); RNA polymerase I complex (10); mitochondrial DNA-directed RNA polymerase complex (1); nuclear DNA-directed RNA polymerase complex (72)
